negative regulation of MyD88-independent toll-like receptor signaling pathway
Xenopus laevis, Gene Ontology annotations

Any process that stops, prevents, or reduces the frequency, rate, or extent of MyD88-independent toll-like receptor signaling pathway.

Identifier: GO:0034128
Synonyms: negative regulation of MyD88-independent TLR signaling pathway; negative regulation of MyD88-independent toll-like receptor signalling pathway
Parent terms: is a negative regulation of toll-like receptor signaling pathway; is a regulation of MyD88-independent toll-like receptor signaling pathway
Regulates: negatively regulates MyD88-independent toll-like receptor signaling pathway
Aspect: biological process
Evidence codes: IEA electronic annotation

Genes annotated directly (2):
- sarm1.L (sterile alpha and TIR motif containing 1 L homeolog): acts upstream of or within, IEA
- sarm1.S (sterile alpha and TIR motif containing 1 S homeolog): acts upstream of or within, IEA
